Organism: Homo sapiens
Source: Harmonizome
Protein domains predicted for gene products based on sequence similarity to known domain signatures

CPTP, GLTP, PLEKHA8 (Glycolipid transfer protein domain)
PRDX1, PRDX2, PRDX3, PRDX4, PRDX6 (Alkyl hydroperoxide reductase subunit C/ Thiol specific antioxidant)
RUVBL1, RUVBL2 (RuvB-like)
ATG7 (Ubiquitin-like modifier-activating enzyme Atg7)
SCN1A (Voltage gated sodium channel, alpha-1 subunit)
GFUS (GDP-L-fucose synthase)
CTBP1, CTBP2, GRHPR, PHGDH (D-isomer specific 2-hydroxyacid dehydrogenase, NAD-binding domain conserved site)
UBN1, UBN2 (Hpc2-related domain)
MVP (Major vault protein, N-terminal)
ESRRG, RARA, RARB, RARG (Retinoic acid receptor)
DPF1, DPF2, DPF3 (Requiem/DPF N-terminal domain)
CARM1 (Histone-arginine methyltransferase CARM1, N-terminal)
CDK2AP1, CDK2AP2 (Cyclin-dependent kinase 2-associated protein)
U2AF2 (U2 snRNP auxilliary factor, large subunit, splicing factor)
SLC2A2 (Glucose transporter, type 2 (GLUT2))
DLC1 (Rho GTPase-activating protein 7)
ENOSF1 (Mandelate racemase/muconate lactonizing enzyme, C-terminal)
NFYB (Transcription factor, NFYB/HAP3, conserved site)
TLE1, TLE2, TLE3, TLE4, TLE6 (Groucho/transducin-like enhancer)
SH3RF1 (Plenty of SH3 domains protein 1)
ARL2BP, CFAP36 (ADP-ribosylation factor-like 2-binding protein, domain)
ABI1, ABI2, ABI3 (ABI family)
IFI27, IFI27L1, IFI27L2, IFI6 (Interferon alpha-inducible protein 6/27)
CYCS (Cytochrome c, class IA/ IB)
MYBBP1A (DNA polymerase V)
EPRS1, QARS (Ribosomal protein L25/Gln-tRNA synthetase, beta-barrel domain)
RPL36 (Ribosomal protein L36e)
POP4 (Ribonuclease P/MRP, p29 subunit)
GCFC2, PAXBP1 (GC-rich sequence DNA-binding factor)
FAM199X (FAM199 family)

Collection: InterPro Predicted Protein Domain Annotations
